# FHL1-related myopathy

Organism: Homo sapiens
Source: GenCC gene-disease validity submissions

Genes (1):
- FHL1 (four and a half LIM domains 1): strong (x-linked, PanelApp Australia) PMID:18179901 PMID:18274675

Identifier: MONDO:0800462
